# ASCL2

Organism: Homo sapiens
Source: miEAA, TransmiR Transcription factors precursor

microRNAs (5):
- hsa-mir-200a
- hsa-mir-141
- hsa-mir-429
- hsa-mir-200b
- hsa-mir-200c
